intellectual developmental disorder, autosomal dominant 56
Homo sapiens, GenCC gene-disease validity submissions

Identifier: MONDO:0030922

Genes (1):
- CLTC (clathrin heavy chain): strong (autosomal dominant, Ambry Genetics); strong (autosomal dominant, Illumina) PMID:26795593 PMID:26822784; strong (autosomal dominant, Illumina) PMID:2682278 PMID:27479843; strong (autosomal dominant, Labcorp Genetics (formerly Invitae)) PMID:26822784 PMID:29100083; 1 more
